# GO0071347 cellular response to interleukin 1

Organism: Rattus norvegicus
Source: miEAA, miRWalk GO mature

microRNAs (7):
rno-miR-132-3p, rno-miR-125a-5p, rno-miR-29b-3p, rno-miR-338-3p, rno-miR-664-3p, rno-miR-290, rno-miR-292-5p
